Organism: Homo sapiens
Source: Blood transcription modules (Li and others, 2014)

Genes (11):
- CD1D (CD1d molecule)
- HLA-DMA (major histocompatibility complex, class II, DM alpha)
- HLA-DMB (major histocompatibility complex, class II, DM beta)
- HLA-DPA1 (major histocompatibility complex, class II, DP alpha 1)
- HLA-DPB1 (major histocompatibility complex, class II, DP beta 1)
- HLA-DQA2 (major histocompatibility complex, class II, DQ alpha 2)
- LOC100294224
- LOC100294317
- LOC100294318
- TMT1A (thiol methyltransferase 1A)
- WDFY4 (WDFY family member 4)

Module: antigen processing and presentation (M200)
